Organism: Drosophila melanogaster
Source: Alliance of Genome Resources disease annotations
Evidence codes: IEA electronic annotation

Associated genes (1):
- CG34357 (uncharacterized protein): implicated via orthology, IEA based on GUCY2D (Hsa), Gucy2e (Mmu)

Disease: cone-rod dystrophy 6
A cone-rod dystrophy that has material basis in heterozygous mutation in the GUCY2D gene on chromosome 17p13.1.
Identifier: DOID:0111011
Synonyms: Cone degeneration, autosomal dominant progressive; CORD6; RCD2; retinal cone dystrophy 2
Parent terms: is a cone-rod dystrophy; is a retinitis pigmentosa
